# negative regulation of keratinocyte proliferation

Organism: Mus musculus
Source: Gene Ontology annotations
Aspect: biological process
Evidence codes: IEA electronic annotation; IGI genetic interaction; IMP mutant phenotype; ISO sequence orthology; ISS sequence or structural similarity

Any process that decreases the rate, frequency or extent of keratinocyte proliferation. Keratinocyte proliferation is the multiplication or reproduction of keratinocytes, resulting in the expansion of a cell population.

Genes annotated directly (15):
- Cask (calcium/calmodulin dependent serine protein kinase): involved in, IEA; ISO
- Cd109 (CD109 antigen): acts upstream of or within, IMP (negatively regulates keratinocyte proliferation) PMID:22846721
- Ctsl (cathepsin L): acts upstream of or within, IMP (negatively regulates keratinocyte proliferation) PMID:11023992
- Efnb2 (ephrin B2): acts upstream of or within, IMP (negatively regulates keratinocyte proliferation) PMID:19571816
- Eppk1 (epiplakin 1): involved in, IMP PMID:16382146
- Fgfr2 (fibroblast growth factor receptor 2): involved in, ISO
- Intu (inturned planar cell polarity protein): acts upstream of or within, IMP PMID:22935613
- Kdf1 (keratinocyte differentiation factor 1): acts upstream of or within, IGI with Trp63 (occurs in skin; negatively regulates keratinocyte proliferation) PMID:24075906; IGI with Sfn (occurs in skin; negatively regulates keratinocyte proliferation) PMID:24075906; IMP (occurs in skin; negatively regulates keratinocyte proliferation) PMID:24075906
- Klf9 (Kruppel-like transcription factor 9): involved in, ISS; ISO
- Med1 (mediator complex subunit 1): involved in, ISS; IEA; ISO
- Ptprk (protein tyrosine phosphatase receptor type K): involved in, ISO
- Sfn (stratifin): acts upstream of or within, IGI with Irf6 (occurs in skin; negatively regulates keratinocyte proliferation) PMID:17041603; IGI with Kdf1 (negatively regulates keratinocyte proliferation) PMID:24075906
- Slurp1 (secreted Ly6/Plaur domain containing 1): acts upstream of or within, IMP PMID:24499735
- Snai2 (snail family zinc finger 2): involved in, IEA; ISO
- Vdr (vitamin D (1,25-dihydroxyvitamin D3) receptor): involved in, IEA; ISO

Identifier: GO:0010839
Parent terms: is a regulation of keratinocyte proliferation; is a negative regulation of epithelial cell proliferation
Regulates: negatively regulates keratinocyte proliferation
